microRNA set: Map2
Species: Mus musculus
Database: miEAA, miRTarBase mature

microRNAs (10):
mmu-miR-26a-5p, mmu-miR-369-3p, mmu-miR-17-5p, mmu-miR-136-5p, mmu-miR-539-5p, mmu-miR-374b-5p, mmu-miR-362-5p, mmu-miR-429-3p, mmu-miR-200c-3p, mmu-miR-200b-3p
